Organism: Mus musculus
Source: Mouse Genome Informatics, Mammalian Phenotype annotations of single-gene genotypes

Genes whose perturbation gives this phenotype (1):
- Ighg1 (immunoglobulin heavy constant gamma 1 (G1m marker)): Ighg1<tm1Ksho>/Ighg1<tm1Ksho> PMID:9103199

Phenotype: absent memory B cells
absence of distinctly differentiated long-lived B cells that are readily activated upon reencounter of an antigenic determinant; memory B cells differentiate from antigen-activated B cells which have been selected for expression of higher affinity immunoglobulin
Identifier: MP:0008094
Parent terms: is a decreased memory B cell number
